Hypocalciuric Hypercalcemia
Homo sapiens, Harmonizome dataset DisGeNET Gene-Disease Associations

Link: https://www.disgenet.org/browser/0/1/0/C1833372
Set type: disease
Association: gene-disease associations curated from genetic association studies
Measurement: genetic association by data aggregation from genome-wide association and other genetic association studies

Genes (47):
AGT, ALPP, AP2S1, AQP2, ASRGL1, ATRNL1, BGLAP, CALCA, CALM1, CALM2, CALM3, CASR, CCL27, CDC73, CDKN1B, CEACAM1, CHMP2B, CRYGD, DMRT1, EMP1, GCG, GNA11, GSTP1, HAMP, HFE,
MEN1, MPO, MTA1, MTHFR, MYH7, NAT10, PDLIM3, PTGS2, PTH, PTRH1, RAPGEF5, REN, RNASE1, SERPINA1, SLC11A2, SLC12A3, SLPI, SPINK1, TGFB1, TNF, TRPV5, WNK4
